Gene set: GOMF_SIGNALING_RECEPTOR_BINDING
Species: Mus musculus
Database: MSigDB 2026.2.Mm, GO molecular function
Description: signaling receptor binding
Exact source: GO:0005102

Members (1464):
a, A2m, Aak1, Abca1, Abca12, Abl1, Ace, Acp4, Actn1, Acvr1c, Adam15, Adam17, Adam18, Adam24, Adam25, Adam26a, Adam28, Adam8, Adam9, Adcy6, Adcyap1, Add1, Adipoq, Adm, Adora1,
Adora2a, Adra2a, Adra2c, Adrb1, Adrb2, Adrb3, Agap2, Agr2, Agrp, Agt, Agtr1a, Agtr1b, Ahr, AI182371, Aip, Akap5, Alkal1, Alkal2, Amacr, Amh, Amn, Ang, Ang2, Ang4, Ang5,
Ang6, Angpt1, Angpt2, Angpt4, Angptl1, Angptl2, Angptl3, Angptl6, Ankra2, Ankrd13c, Anks1, Anks1b, Ano1, Anp32a, Anxa5, Anxa7, Ap2a1, Ap2m1, Apbb3, Apela, Apln, Aplp1, Apoa1, Apoa2, Apoa5,
Apob, Apoc3, Apoe, App, Aqp1, Ar, Arap1, Areg, Arf4, Arfgef2, Arhgef1, Arhgef11, Arhgef12, Arhgef16, Arnt, Arnt2, Arpc2, Arpp19, Arr3, Arrb1, Arrb2, Arrdc3, Artn, Asxl1, Asxl2,
Asxl3, Atp1a3, Atp2a2, Atp2b2, Atp5f1a, Atp5f1b, Atrnl1, Atxn2, Avp, Avpr1a, Axin1, Babam2, Bag6, Bambi, Bank1, Bbs1, Bcap31, Bdkrb2, Bdnf, Bex1, Bex2, Bex3, Bicd1, Blk, Bmal1,
Bmp10, Bmp2, Bmp3, Bmp4, Bmp5, Bmp6, Bmp7, Bok, Btc, Btn1a1, Btn2a2, Btnl1, Btnl10, Btnl12, Btnl2, Btnl4, Btnl6, Btnl9, C1qbp, C1ql1, C1qtnf2, C3, Cabp1, Cacng2, Cacng3,
Cacng4, Cacng8, Cadm1, Cadm4, Calca, Calcb, Calm1, Calm2, Calm3, Calr, Camk2a, Canx, Capn3, Caprin2, Car10, Car11, Cask, Casp3, Casp8, Casr, Cav1, Cav2, Cbl, Cblb, Cblc,
Ccdc88a, Ccdc88c, Cck, Cckbr, Ccl1, Ccl11, Ccl12, Ccl17, Ccl19, Ccl2, Ccl20, Ccl21a, Ccl21b, Ccl22, Ccl24, Ccl25, Ccl26, Ccl27a, Ccl28, Ccl3, Ccl4, Ccl5, Ccl6, Ccl7, Ccl8,
Ccl9, Ccn1, Ccn2, Ccn3, Ccn4, Ccn5, Ccn6, Ccnb1, Ccr2, Ccrl2, Cd151, Cd160, Cd177, Cd1d1, Cd2, Cd22, Cd226, Cd244a, Cd276, Cd2ap, Cd300lf, Cd36, Cd4, Cd40lg, Cd44,
Cd70, Cd74, Cd81, Cd86, Cd8b1, Cd9, Cdc42, Cdh17, Cdh26, Cdh5, Cdk5, Cdk5r1, Ceacam1, Cfc1, Cfl1, Cflar, Chac1, Chn1, Chrm3, Chuk, Cib2, Cish, Cklf, Clcf1, Clec2d,
Clec2f, Clec2g, Clec2h, Clec2i, Clec4d, Clic6, Clptm1, Clstn3, Cltc, Clu, Cnih4, Cnot9, Cnpy3, Cnpy4, Cnrip1, Cntf, Cntfr, Col16a1, Col2a1, Col3a1, Col4a3, Commd1, Comp, Cort, Cpe,
Cpne3, Cr2, Creb3, Crebbp, Creg1, Crh, Cripto, Crk, Crkl, Crlf1, Crp, Crtam, Csf1, Csf2, Csf3, Csnk2b, Ctf1, Ctf2, Cthrc1, Ctnnb1, Ctnnd1, Cul3, Cx3cl1, Cx3cr1, Cxadr,
Cxcl1, Cxcl10, Cxcl12, Cxcl13, Cxcl14, Cxcl15, Cxcl16, Cxcl17, Cxcl2, Cxcl3, Cxcl5, Cxcl9, Cyrib, Dab2, Dab2ip, Dazap2, Dbi, Ddt, Ddx54, Defb1, Defb10, Defb11, Defb14, Defb15, Defb2,
Defb3, Defb33, Defb34, Defb37, Defb38, Defb39, Defb4, Defb40, Defb5, Defb6, Defb7, Defb8, Defb9, Derl1, Dgkq, Dhh, Dkk1, Dlg1, Dlg2, Dlg3, Dlg4, Dlk2, Dll1, Dll3, Dll4,
Dmd, Dmtn, Dnaja1, Dnaja3, Dnajb11, Dnajc14, Dner, Dnm1, Dnm2, Dnm3, Dock2, Dock4, Dok2, Dpp4, Drd1, Drd2, Drd3, Dscam, Dst, Dtx1, Dusp3, Dut, Dvl1, Dvl2, Dvl3,
Ebi3, Ecm1, Eda, Edaradd, Edn1, Edn2, Edn3, Ednrb, Efemp1, Efna1, Efna2, Efna3, Efna4, Efna5, Efnb1, Efnb2, Efnb3, Egf, Egfl7, Egfl8, Egfr, Eif3a, Elapor2, Elmo2, Emilin1,
Eml2, Emp2, Eng, Enpp1, Ensa, Ep300, Epb41l1, Epgn, Epha4, Epha7, Ephb2, Epo, Eps8l1, Erap1, Erbb2, Erbb3, Erbb4, Erbin, Ereg, Ermap, Ern1, Esm1, Esr1, Esr2, F11r,
F2, F2r, F7, Fabp4, Fadd, Fam83b, Fap, Fasl, Fbln1, Fbln5, Fbn1, Fcer1g, Fcgr1, Fcgr3, Fcna, Fcnb, Fcrl6, Fem1a, Fem1al, Fem1b, Fer, Fermt1, Fermt2, Fermt3, Fes,
Fga, Fgb, Fgf1, Fgf10, Fgf15, Fgf16, Fgf17, Fgf18, Fgf2, Fgf20, Fgf21, Fgf22, Fgf23, Fgf3, Fgf4, Fgf5, Fgf6, Fgf7, Fgf8, Fgf9, Fgfr1, Fgg, Fgr, Fiz1, Fkbp1a,
Fkbp1b, Flna, Flot1, Flot2, Flrt1, Flrt2, Flrt3, Flt3l, Fn1, Fnta, Fpr1, Fpr2, Fpr3, Frk, Frmd5, Frs2, Frs3, Fus, Fyn, Fzd1, Fzd7, Fzd8, Gab2, Gabarap, Gabarapl1,
Gabra5, Gabrb1, Gabrb3, Gabrg1, Gal, Galnt11, Galp, Gas6, Gata3, Gba1, Gcg, Gdf11, Gdf5, Gdnf, Gfap, Gfra1, Gfral, Gh, Ghrh, Ghrl, Gip, Gipc1, Gja1, Gla, Glmn,
Gm13271, Gm13275, Gm13276, Gm13283, Gm28040, Gna11, Gna12, Gna13, Gna14, Gna15, Gnai1, Gnai3, Gnao1, Gnaq, Gnas, Gnaz, Gnrh1, Gopc, Gpha2, Gphb5, Gphn, Gpnmb, Gpr15lg, Gpr17, Gpr39,
Gprasp2, Gprc5c, Grap, Grb10, Grb14, Grb2, Grem1, Gria1, Gria2, Grin1, Grin2a, Grin2b, Grip1, Grip2, Gripap1, Grk2, Grk3, Grm5, Gsk3a, Gsk3b, Gusb, H2-D1, H2-Eb1, H2-Eb2, H2-K1,
H2-M1, H2-M10.1, H2-M10.2, H2-M10.4, H2-M11, H2-M2, H2-M3, H2-M9, H2-Q1, H2-Q10, H2-Q2, H2-Q4, H2-Q6, H2-Q7, H2-T23, H2-T24, H2-T3, H60b, H60c, Hamp, Hamp2, Hap1, Hba-a1, Hbegf, Hc,
Hck, Hcrt, Hcst, Hfe, Hgf, Hif1an, Hilpda, Hjv, Hmga1, Hmgb1, Hmgb2, Hnf4a, Homer1, Homer2, Homer3, Hrg, Hsd17b7, Hsp90aa1, Hsp90ab1, Hsp90b1, Hspa1a, Hspa1b, Hspa8, Htr1a, Htr5b,
Htt, Hyal2, Iapp, Ibsp, Icam1, Icam2, Icam4, Icam5, Icosl, Idua, Ifna1, Ifna11, Ifna12, Ifna13, Ifna14, Ifna15, Ifna16, Ifna2, Ifna4, Ifna5, Ifna6, Ifna7, Ifna9, Ifnab, Ifnb1,
Ifne, Ifng, Ifnk, Ifnl2, Ifnl3, Igf1, Igf1r, Igf2, Igfals, Igfl3, Igha, Ighe, Ighg1, Ighg2b, Ighg2c, Ighg3, Ighm, Igsf11, Ihh, Ikbkb, Ikbkg, Il10, Il11, Il12a, Il12b,
Il12rb1, Il13, Il15, Il16, Il17b, Il17f, Il17ra, Il17rc, Il18, Il1a, Il1b, Il1f10, Il1r1, Il1rap, Il1rapl1, Il1rn, Il2, Il20, Il21, Il23a, Il23r, Il25, Il27, Il3, Il31,
Il33, Il34, Il36a, Il36rn, Il4, Il5, Il6, Il6ra, Il6st, Il7, Il9, Ilk, Inha, Inhba, Ins1, Ins2, Insl5, Insr, Irak1, Irak4, Irs1, Irs2, Irs3, Irs4, Isg15,
Itch, Itga1, Itga2, Itga3, Itga5, Itga6, Itga7, Itga9, Itgav, Itgax, Itgb1, Itgb1bp1, Itgb1bp2, Itgb2, Itgb2l, Itgb3, Itgb4, Itgb5, Itgb6, Itgb7, Itgb8, Itgbl1, Itprid1, Itprid2, Izumo1,
Izumo1r, Jag1, Jag2, Jak1, Jak2, Jak3, Jakmip1, Jam2, Jam3, Jaml, Jchain, Kcna5, Kcnj10, Kcnj8, Kctd10, Kdr, Kif5c, Kir3dl1, Kir3dl2, Kitl, Kl, Klb, Klra17, Klrd1, Klrk1,
Kng1, Kng2, L1cam, Lag3, Lama1, Lama2, Lama3, Lama4, Lama5, Lamb1, Lamb2, Lancl1, Lbp, Lck, Lcp1, Ldlrap1, Lefty1, Lefty2, Lep, Leprot, Lgals3, Lgals8, Lgals9, Lgi1, Lgr4,
Lhfpl4, Lif, Lifr, Lilra6, Lilrb4a, Lingo1, Lmbrd1, Lpin1, Lpl, Lrg1, Lrig2, Lrp1, Lrp12, Lrp2, Lrp4, Lrp6, Lrpap1, Lrrc4b, Lrrtm2, Lta, Ltb, Ly6a, Ly6c1, Ly6c2, Ly6e,
Ly6f, Ly6g, Ly6g2, Ly6g6e, Ly6g6g, Ly6h, Ly6i, Ly96, Lyn, Lynx1, Lypd1, Lypd10, Lypd11, Madcam1, Maf1, Mag, Magi2, Magi3, Map1a, Map3k7, Map7, Marchf1, Marchf8, Marco, Mbl2,
Mchr1, Mdm2, Mecr, Med1, Megf10, Mesd, Mfge8, Mfsd6, Mif, Mill1, Mill2, Mmp13, Mmp14, Mog, Mpp1, Mpp4, Mr1, Mrap, Mrap2, Ms4a1, Msmp, Msn, Mst1, Mstn, mt-Nd2,
Mtss1, Muc4, Myd88, Myh9, Myo1c, Myo5b, Myo9b, Myoc, Nars1, Nck1, Nck2, Ncl, Ncoa2, Ncoa3, Ncoa6, Ncor1, Ncor2, Ncstn, Ndp, Necab2, Nedd4, Nefm, Neo1, Nes, Neto1,
Neto2, Nf2, Nfatc4, Ngef, Ngf, Ngfr, Nherf1, Nherf2, Nherf4, Nicol1, Nisch, Nlgn1, Nlgn2, Nlgn3, Nlgn4l, Nmb, Nms, Nmu, Nodal, Nol3, Notch1, Notch4, Npb, Npff, Npffr2,
Npnt, Nppa, Nppb, Nppc, Nptn, Npvf, Npw, Npy, Nr0b2, Nr1h2, Nr3c1, Nradd, Nrg1, Nrg2, Nrg3, Nrip1, Nrtn, Nrxn1, Nrxn2, Nrxn3, Nsf, Nsg1, Nsmaf, Ntf3, Ntf5,
Ntn3, Ntrk1, Ntrk2, Nts, Nucb2, Nup85, Nxph1, Nxph2, Nxph3, Nxph4, Ophn1, Oprd1, Oprk1, Osm, Osmr, Ostn, Oxt, Oxtr, P2rx4, P2rx7, P2ry1, P2ry2, P4hb, Pacrg, Palm,
Panx1, Park7, Pcna, Pcsk9, Pdcd6ip, Pdcl3, Pde4d, Pdgfa, Pdgfb, Pdgfc, Pdgfd, Pdgfra, Pdgfrb, Pdia3, Pdia4, Pdpk1, Pdpn, Pdyn, Pdzk1, Pebp1, Pecr, Penk, Pex14, Pf4, Pfn1,
Pgf, Pgr, Phaf1, Phb1, Pias3, Pibf1, Picalm, Pick1, Pigr, Pik3ap1, Pik3cg, Pik3ip1, Pik3r1, Pik3r2, Pilra, Pilrb1, Pira12, Pira13, Pira2, Pirb, Pitpnm1, Pitpnm2, Pitpnm3, Pkd2, Pla2g1b,
Pla2g2c, Pla2g5, Plat, Plaur, Plcg1, Plcl1, Plcl2, Plg, Plpp3, Plscr1, Plscr1l1, Plscr2, Plscr4, Pmch, Pnoc, Pomc, Pou2f1, Ppargc1a, Ppbp, Ppia, Ppp1r1b, Ppp1r9b, Ppp2ca, Ppy, Prdm4,
Prdx5, Prkar2a, Prkca, Prkce, Prkn, Prl, Prl2a1, Prl2b1, Prl2c1, Prl2c2, Prl2c3, Prl2c5, Prl3b1, Prl3c1, Prl3d1, Prl3d2, Prl3d3, Prl4a1, Prl5a1, Prl6a1, Prl7a1, Prl7a2, Prl7b1, Prl7c1, Prl7d1,
Prl8a6, Prl8a8, Prl8a9, Prlh, Prmt2, Prnp, Prok1, Prok2, Prtn3, Psap, Psca, Psen1, Psmc5, Pspn, Ptch1, Ptch2, Pten, Ptger1, Pth, Pth2, Pthlh, Ptk2, Ptk2b, Ptk6, Ptn,
Ptpa, Ptpn1, Ptpn11, Ptpn14, Ptpn2, Ptpn4, Ptpn6, Ptprc, Ptprd, Ptprf, Ptprj, Ptprz1, Pxn, Pycard, Pyy, Qrfp, Rab4a, Rab8b, Rack1, Raet1d, Raet1e, Rala, Rapgef2, Rapsn, Rara,
Rarres2, Rasa1, Rasgrf1, Rasl11b, Rchy1, Reep1, Reep2, Reg1, Reln, Ren1, Rer1, Rgma, Ric3, Rimbp3, Ripk1, Ripk2, Rit2, Rln1, Rln3, Rnd1, Rnf126, Rnf135, Rnf41, Rnf43, Ror2,
Rpgrip1l, Rpl11, Rspo1, Rspo2, Rspo3, Rspo4, Rtn4r, Rtn4rl1, Rtp1, Rtp2, Rtp3, Rtp4, Ryk, S100a13, S100a14, S100a4, S100a7a, S100a7l2, S100b, S1pr1, S1pr2, S1pr3, Saa1, Saa2, Saa3,
Sacs, Sag, Scp2, Sct, Scube3, Scyl2, Sdcbp, Sec14l1, Selp, Sema3a, Sema3b, Sema3c, Sema3d, Sema3e, Sema3f, Sema3g, Sema4a, Sema4b, Sema4c, Sema4d, Sema4f, Sema4g, Sema5a, Sema5b, Sema6a,
Sema6b, Sema6c, Sema6d, Sema7a, Serpine1, Serpine2, Sfrp1, Sh2b1, Sh2b2, Sh2b3, Sh2d3c, Sh3bp1, Sh3gl1, Shank1, Shank2, Shank3, Shc1, Shc2, Shc3, Shc4, Shh, Shisa6, Shisa7, Sigmar1, Sipa1l1,
Siva1, Six3, Skint1, Skint10, Skint11, Skint2, Skint3, Skint4, Skint5, Skint6, Skint7, Skint8, Skint9, Sla, Slc2a2, Slc39a1, Slc6a3, Slc6a4, Slit1, Slit2, Slit3, Slurp2, Smad2, Smad3, Smad6,
Smad7, Smarcd1, Smarcd3, Smo, Smurf1, Smurf2, Sned1, Sntg2, Snw1, Snx1, Snx17, Snx2, Snx25, Snx27, Snx4, Snx5, Snx6, Socs1, Socs2, Socs3, Socs5, Sorbs1, Sos1, Spg21, Spon2,
Spp1, Spred1, Spred2, Spx, Sqstm1, Src, Srms, Srpx2, Sstr3, Stap1, Stat1, Stat3, Stoml2, Strap, Stub1, Stx1b, Svep1, Syk, Syndig1, Syne1, Synj2bp, Syt1, Sytl1, Sytl2, Sytl3,
Sytl4, Sytl5, Tac1, Tac2, Tac4, Tacc1, Taf4, Taf6, Tafa5, Taok2, Tap1, Tap2, Tarm1, Tbp, Tcam1, Tcim, Tenm1, Tenm2, Tenm3, Tenm4, Tespa1, Tff2, Tg, Tgfa, Tgfb1,
Tgfb1i1, Tgfb2, Tgfb3, Tgfbr1, Tgfbr2, Tgfbr3, Tgfbr3l, Tgfbrap1, Thbs1, Thbs4, Thpo, Thy1, Tiam1, Ticam2, Tigit, Timm50, Timp2, Tirap, Tln1, Tln2, Tlr1, Tlr2, Tlr4, Tlr5, Tlr6,
Tlr9, Tmbim1, Tmed2, Tnc, Tnf, Tnfsf10, Tnfsf11, Tnfsf12, Tnfsf13, Tnfsf13b, Tnfsf14, Tnfsf15, Tnfsf18, Tnfsf4, Tnfsf8, Tnfsf9, Tnk2, Tnn, Tnr, Tns2, Tob1, Tollip, Tradd, Traf1, Traf2,
Traf3, Traf3ip1, Traf3ip2, Traf4, Traf5, Traf6, Trak1, Trak2, Trdn, Trem2, Trf, Trim25, Trim37, Trip6, Trp53, Trpc1, Tslp, Tsnax, Tspan4, Tspan8, Tspan9, Tspoap1, Tub, Tubb3, Tubb5,
Tulp3, Tyk2, Tyrobp, Ube2i, Ubqln1, Ubxn2a, Uchl1, Ucn, Ucn2, Ucn3, Ufd1, Ulbp1, Unc93b1, Usp15, Usp20, Usp33, Usp4, Utrn, Uts2b, Vav2, Vav3, Vcam1, Vcp, Vegfa, Vegfb,
Vegfc, Vegfd, Vip, Vps35, Vtcn1, Vtn, Vwf, Washc1, Wif1, Wipi1, Wls, Wnt1, Wnt10a, Wnt10b, Wnt11, Wnt16, Wnt2, Wnt2b, Wnt3, Wnt3a, Wnt4, Wnt5a, Wnt5b, Wnt6, Wnt7a,
Wnt7b, Wnt8a, Wnt8b, Wnt9a, Wnt9b, Xcl1, Yes1, Ywhag, Zbtb16, Zdhhc17, Zfp110, Zfp369, Znrf3, Zpr1
